plasma membrane of cell tip
Candidozyma auris, Gene Ontology annotations

The portion of the plasma membrane surrounding the cell tip.

Identifier: GO:0031520
Synonyms: 'plasma membrane, cell tip'
Parent terms: is a plasma membrane region; part of cell tip
Child terms with annotated genes: plasma membrane of growing cell tip (1)
Aspect: cellular component
Evidence codes: IEA electronic annotation

Genes annotated directly: located in, IEA (7):
B9J08_000473 B9J08_002738 B9J08_004066 B9J08_004188 B9J08_005083 B9J08_005564 FKS1

Further genes annotated to more specific terms (1):
B9J08_003471
